tRNA acetylation
Xenopus laevis, Gene Ontology annotations

The modification of tRNA structure by addition of an acetyl group to tRNA. An acetyl group is CH3CO-, derived from acetic [ethanoic] acid.

Identifier: GO:0051391
Parent terms: is a tRNA modification; is a RNA acetylation
Aspect: biological process
Evidence codes: IEA electronic annotation

Genes annotated directly (1):
- nat10.L (N-acetyltransferase 10 (GCN5-related) L homeolog): acts upstream of or within, IEA
